Organism: Homo sapiens
Source: Harmonizome dataset GeneRIF Biological Term Annotations
Set type: biological term
Association: gene-biological term associations from literature-supported statements describing functions of genes
Measurement: association by literature curation

Genes (137):
- ABCB1 (ATP binding cassette subfamily B member 1)
- ABCC6 (ATP binding cassette subfamily C member 6)
- ACE (angiotensin I converting enzyme)
- ADA (adenosine deaminase)
- AHSG (alpha 2-HS glycoprotein)
- ANGPT1 (angiopoietin 1)
- AZU1 (azurocidin 1)
- BAX (BCL2 associated X, apoptosis regulator)
- C5AR1 (complement C5a receptor 1)
- C5AR2 (complement C5a receptor 2)
- CALCA (calcitonin related polypeptide alpha)
- CALR (calreticulin)
- CASP3 (caspase 3)
- CAV1 (caveolin 1)
- CCL3 (C-C motif chemokine ligand 3)
- CCL5 (C-C motif chemokine ligand 5)
- CD14 (CD14 molecule)
- CD209 (CD209 molecule)
- CD40LG (CD40 ligand)
- CD58 (CD58 molecule)
- CDH5 (cadherin 5)
- CFTR (CF transmembrane conductance regulator)
- CMA1 (chymase 1)
- CPB2 (carboxypeptidase B2)
- CPT2 (carnitine palmitoyltransferase 2)
- CRP (C-reactive protein)
- CSNK1A1 (casein kinase 1 alpha 1)
- CTLA4 (cytotoxic T-lymphocyte associated protein 4)
- CXCL8 (C-X-C motif chemokine ligand 8)
- CYP3A4 (cytochrome P450 family 3 subfamily A member 4)
- DDX17 (DEAD-box helicase 17)
- DNAJC14 (DnaJ heat shock protein family (Hsp40) member C14)
- EIF3L (eukaryotic translation initiation factor 3 subunit L)
- F3 (coagulation factor III, tissue factor)
- FASLG (Fas ligand)
- FBXO3 (F-box protein 3)
- FCGR1A (Fc gamma receptor Ia)
- FCGR2A (Fc gamma receptor IIa)
- FCGR3B (Fc gamma receptor IIIb)
- FGA (fibrinogen alpha chain)
- FGF14 (fibroblast growth factor 14)
- FLG (filaggrin)
- FLT1 (fms related receptor tyrosine kinase 1)
- FN1 (fibronectin 1)
- FOXP3 (forkhead box P3)
- FTH1 (ferritin heavy chain 1)
- GHRL (ghrelin and obestatin prepropeptide)
- GOT1 (glutamic-oxaloacetic transaminase 1)
- GPT (glutamic--pyruvic transaminase)
- GPX1 (glutathione peroxidase 1)
- GTF2H1 (general transcription factor IIH subunit 1)
- GTF2H2 (general transcription factor IIH subunit 2)
- HLA-A (major histocompatibility complex, class I, A)
- HLA-B (major histocompatibility complex, class I, B)
- HLA-DQA1 (major histocompatibility complex, class II, DQ alpha 1)
- HLA-DQB1 (major histocompatibility complex, class II, DQ beta 1)
- HLA-DRB1 (major histocompatibility complex, class II, DR beta 1)
- HSF1 (heat shock transcription factor 1)
- HSPA1A (heat shock protein family A (Hsp70) member 1A)
- ICAM1 (intercellular adhesion molecule 1)
- ICAM2 (intercellular adhesion molecule 2)
- IDO1 (indoleamine 2,3-dioxygenase 1)
- IFNB1 (interferon beta 1)
- IFNG (interferon gamma)
- IL10 (interleukin 10)
- IL13 (interleukin 13)
- IL1B (interleukin 1 beta)
- IL1RN (interleukin 1 receptor antagonist)
- IL21 (interleukin 21)
- IL4 (interleukin 4)
- IL6 (interleukin 6)
- ISG20 (interferon stimulated exonuclease gene 20)
- ITGA4 (integrin subunit alpha 4)
- ITGAM (integrin subunit alpha M)
- ITGB1 (integrin subunit beta 1)
- ITGB2 (integrin subunit beta 2)
- ITGB3 (integrin subunit beta 3)
- KCNH2 (potassium voltage-gated channel subfamily H member 2)
- KDR (kinase insert domain receptor)
- LEP (leptin)
- LGALS3BP (galectin 3 binding protein)
- LMX1B (LIM homeobox transcription factor 1 beta)
- LNX1 (ligand of numb-protein X 1)
- LNX2 (ligand of numb-protein X 2)
- LTA (lymphotoxin alpha)
- MAPK14 (mitogen-activated protein kinase 14)
- MASP2 (MBL associated serine protease 2)
- MBL2 (mannose binding lectin 2)
- MBTPS1 (membrane bound transcription factor peptidase, site 1)
- MEFV (MEFV innate immunity regulator, pyrin)
- MICA (MHC class I polypeptide-related sequence A)
- MIF (macrophage migration inhibitory factor)
- MVK (mevalonate kinase)
- MX1 (MX dynamin like GTPase 1)
- NFKB1 (nuclear factor kappa B subunit 1)
- NLRP12 (NLR family pyrin domain containing 12)
- NLRP3 (NLR family pyrin domain containing 3)
- NOD2 (nucleotide binding oligomerization domain containing 2)
- NOS2 (nitric oxide synthase 2)
- NUCLEOLIN (nucleolin multifunctional protein)
- PABPC1 (poly(A) binding protein cytoplasmic 1)
- PCDH19 (protocadherin 19)
- PON1 (paraoxonase 1)
- PPBP (pro-platelet basic protein)
- PTGS2 (prostaglandin-endoperoxide synthase 2)
- PTX3 (pentraxin 3)
- PYCARD (PYD and CARD domain containing)
- RELA (RELA proto-oncogene, NF-kB subunit)
- RIGI (RNA sensor RIG-I)
- SAA1 (serum amyloid A1)
- SCN1A (sodium voltage-gated channel alpha subunit 1)
- SEMA4D (semaphorin 4D)
- SERPINE1 (serpin family E member 1)
- SIVA1 (SIVA1 apoptosis inducing factor)
- SNRPA (small nuclear ribonucleoprotein polypeptide A)
- SPAG7 (sperm associated antigen 7)
- STAT3 (signal transducer and activator of transcription 3)
- TAP1 (transporter 1, ATP binding cassette subfamily B member)
- TFRC (transferrin receptor)
- TGFB1 (transforming growth factor beta 1)
- THBD (thrombomodulin)
- THBS1 (thrombospondin 1)
- TLR2 (toll like receptor 2)
- TLR4 (toll like receptor 4)
- TLR8 (toll like receptor 8)
- TLR9 (toll like receptor 9)
- TNF (tumor necrosis factor)
- TNFRSF11A (TNF receptor superfamily member 11a)
- TNFRSF11B (TNF receptor superfamily member 11b)
- TNFRSF1A (TNF receptor superfamily member 1A)
- TP53 (tumor protein p53)
- TPSAB1 (tryptase alpha/beta 1)
- TRIM56 (tripartite motif containing 56)
- VCAM1 (vascular cell adhesion molecule 1)
- VEGFA (vascular endothelial growth factor A)
- VTN (vitronectin)
- XIAP (X-linked inhibitor of apoptosis)

Gene set: fever
Elevated body temperature due to failed thermoregulation. (Human Phenotype Ontology, HP_0001945)
